# membrane protein ectodomain proteolysis

Organism: Homo sapiens
Source: miEAA, miRPathDB GO Biological process mature

microRNAs (3):
- hsa-miR-126-3p
- hsa-miR-145-5p
- hsa-miR-24-3p
